# discordant

Organism: Homo sapiens
Source: Harmonizome dataset GeneRIF Biological Term Annotations
Set type: biological term
Association: gene-biological term associations from literature-supported statements describing functions of genes
Measurement: association by literature curation

Genes (38):
KEL ERVW-1 BRAF GHRL CD40LG SPP1 PGR ESR1 TERT TRA2B CD40 LRRK2 PTPN11 F2 INHBB KRAS NPPC EGFR RB1 HRAS CCR2 RUNX1T1 CCR5 SMN1 HTR2A
OTOF PIK3CA FLT1 HLA-B SYN3 NPPB GZMB ERBB2 RUNX1 INHA GZMA CGB3 ZAP70
